# GOMF_PHOSPHATIDYLINOSITOL_PHOSPHOLIPASE_C_ACTIVITY

Organism: Mus musculus
Source: MSigDB 2026.2.Mm, GO molecular function

phosphatidylinositol phospholipase C activity

Members (6):
Plcb1, Plcb2, Plcb3, Plcd1, Plcd4, Plcg1

Exact source: GO:0120548
